microRNA set: nuclear chromatin
Species: Mus musculus
Database: miEAA, miRPathDB GO Cellular component mature

microRNAs (5):
mmu-miR-126a-5p, mmu-miR-1932, mmu-miR-369-5p, mmu-miR-450a-5p, mmu-miR-713
